second segment of antenna
Drosophila melanogaster, Alliance of Genome Resources curated wild-type expression

Second segment of the antenna located ventrolaterally to the first segment. It is larger than the first segment and somewhat swollen. It has on average 25 bristles of various sizes. The Johnston's organ is contained in this segment.

Identifier: FBbt:00004514
Synonyms: antennal segment 2; pedicel
Parent terms: is a segment of antenna
Child terms with annotated genes: antennal segment 2 sense organ (40); second antennal segment muscle (1)

Genes expressed here (21):
- brv1 (brivido-1): (adult stage, in situ reporter) PMID:21335241
- Cyp4d21 (Cytochrome P450 4d21): (adult stage, in situ reporter) PMID:18716335
- D (Dichaete): (pupal stage P7, immunohistochemistry) PMID:22648855
- Dll (Distal-less): (third instar larval stage, immunohistochemistry) PMID:17084833; (adult stage, in situ reporter) PMID:9303541
- ds (dachsous): (third instar larval stage, in situ reporter) PMID:7601355
- dsx (doublesex): (adult stage, in situ reporter) PMID:24991959
- fru (fruitless): (adult stage, in situ reporter) PMID:15211467
- geko (geko): (day 0 of adulthood, in situ reporter) PMID:10992166
- Gr68a (Gustatory receptor 68a): (adult stage, in situ reporter) PMID:18802468
- hth (homothorax): (third instar larval stage, immunohistochemistry) PMID:17084833
- Nup205 (Nucleoporin 205kD): (adult stage, in situ reporter) PMID:16594976
- Oseg2 (Outer segment 2): (adult stage, in situ reporter) PMID:16402857
- pain (painless): (adult stage, in situ reporter) PMID:22073144
- pros (prospero): (pupal stage P6, in situ reporter) PMID:10777805
- qtc (quick-to-court): (adult stage, RNA in situ) PMID:10747058
- scrib (scribble): (adult stage, RNA in situ) PMID:12930751
- SoxN (SoxNeuro): (third instar larval stage, immunohistochemistry) PMID:11731252
- TrpA1 (Transient receptor potential cation channel A1): (pharate adult stage P8, in situ reporter) PMID:20797863; (pharate adult stage P9, in situ reporter) PMID:20797863
- Tusp (tusp): (adult stage, in situ reporter) PMID:27888110
- Ubr3 (Ubr3 ubiquitin ligase): (pupal stage, immunohistochemistry) PMID:27331610
- yuri (yuri gagarin): (adult stage, in situ reporter) PMID:16594976

Further genes annotated to more specific terms (35):
- Os-C (Os-C)
- Gbeta76C (G protein beta subunit 76C)
- nan (nanchung)
- nrv2 (nervana 2)
- Dnaaf3 (Dynein axonemal assembly factor 3)
- ato (atonal)
- CG32373 (uncharacterized protein)
- cato (cousin of atonal)
- E(spl)m2-BFM (Enhancer of split m2, Bearded family member)
- Itpr (Inositol 1,4,5,-trisphosphate receptor)
- Dhc93AB (Dynein heavy chain at 93AB)
- Arr2 (Arrestin 2)
- CAP (CAP)
- Cep89 (Centrosomal protein 89kDa)
- Dnaaf4 (Dynein axonemal assembly factor 4)
- sens (senseless)
- Rh6 (Rhodopsin 6)
- Atpalpha (Na pump alpha subunit)
- CG8086 (uncharacterized protein)
- trpl (transient receptor potential-like)
- mir-263b (mir-263b stem loop)
- chn (charlatan)
- Rh3 (Rhodopsin 3)
- wtrw (water witch)
- Wdr92 (WD repeat domain 92)
- CG13133 (uncharacterized protein)
- unc-4 (unc-4)
- twy (twitchy)
- Cep164 (centrosomal protein 164)
- neur (neuralized)
- Ir75d (Ionotropic receptor 75d)
- elav (embryonic lethal abnormal vision)
- Bmcp (bmcp)
- nompC (no mechanoreceptor potential C)
- iav (inactive)
